Organism: Homo sapiens
Source: Enrichr library Rummagene transcription factors
Set type: gene sets mined from supplementary tables of open-access papers
Resource: https://rummagene.com/

Genes (38):
ACYP2 ADCYAP1 CA10 COL1A1 CRKL CSNK1G2 CXCL1 CXCL2 CXCL3 EFNA3 EIF1AD FAM107B FYN GJA8 GRB2 HS3ST3A1 IGFBP1 LILRA1 LILRA2 LILRA3 LILRA4 LILRA6 LILRB1 LILRB2 LILRB5
NRSN1 PAPSS1 RBM39 RPSA RPSA2 SCG3 ST3GAL2 ST3GAL6 STAT3 TENM4 TFF1 TMEM132A UNC5D

Set: PMC9120921-Data Sheet 1.XLSX-Secondary MR-Unnamed 3 NR3C2
Study: PMC9120921
